GO term: hydroxymethylglutaryl-CoA lyase activity
Species: Bos taurus
Database: Gene Ontology annotations
Description: Catalysis of the reaction: (S)-3-hydroxy-3-methylglutaryl-CoA = acetoacetate + acetyl-CoA.
Identifier: GO:0004419
Parent terms: is a oxo-acid-lyase activity
Aspect: molecular function
Evidence codes: IBA biological aspect of ancestor; IEA electronic annotation; ISS sequence or structural similarity

Genes annotated directly (2):
- HMGCLL1 (3-hydroxy-3-methylglutaryl-CoA lyase like 1): enables, IEA; IBA
- HMGCL (3-hydroxy-3-methylglutaryl-CoA lyase): enables, IEA; ISS; IBA
